VCPIP1
Homo sapiens, Harmonizome dataset Pathway Commons Protein-Protein Interactions

valosin containing protein (p97)/p47 complex interacting protein 1.  (NCBI Entrez Gene Database, 80124)

Link: http://www.ncbi.nlm.nih.gov/gene/80124
Set type: interacting protein
Association: protein-protein associations from low-throughput or high-throughput protein-protein interaction data
Measurement: association by data aggregation

Genes (26):
- PLAA (phospholipase A2 activating protein)
- UFD1 (ubiquitin recognition factor in ER associated degradation 1)
- UBD (ubiquitin like modifier D)
- FCHSD2 (FCH and double SH3 domains 2)
- UBXN8 (UBX domain protein 8)
- WAC (WW domain containing adaptor with coiled-coil)
- NSFL1C (NSFL1 cofactor)
- STX5 (syntaxin 5)
- ASPSCR1 (ASPSCR1 tether for SLC2A4, UBX domain containing)
- SVIP (small VCP interacting protein)
- VCP (valosin containing protein)
- FAF2 (Fas associated factor family member 2)
- ABCC12 (ATP binding cassette subfamily C member 12)
- HUWE1 (HECT, UBA and WWE domain containing E3 ubiquitin protein ligase 1)
- FAF1 (Fas associated factor 1)
- VAV2 (vav guanine nucleotide exchange factor 2)
- LARP7 (La ribonucleoprotein 7, transcriptional regulator)
- UBXN2A (UBX domain protein 2A)
- NPLOC4 (NPL4 homolog, ubiquitin recognition factor)
- UBXN2B (UBX domain protein 2B)
- UBXN11 (UBX domain protein 11)
- UBXN1 (UBX domain protein 1)
- UBC (ubiquitin C)
- SMAD9 (SMAD family member 9)
- SPRTN (SprT-like N-terminal domain)
- UBXN6 (UBX domain protein 6)
